Organism: Sus scrofa
Source: Gene Ontology annotations
Aspect: biological process
Evidence codes: IBA biological aspect of ancestor; IEA electronic annotation

Genes annotated directly (4):
- TBP (TATA-box binding protein): involved in, IBA
- SLC2A12 (solute carrier family 2 member 12): involved in, IEA; IBA
- TBPL2 (TATA-box binding protein like 2): involved in, IEA; IBA
- BRF1: involved in, IEA; IBA

Genes annotated directly: involved in, IEA (20):
POLR1F A0A8W4F929 TAF5 TAF4 TAF10 A0A8W4F9T1 POLR2G A0A287BPL9 TAF9B POLR2D TAF12 TAF4B RSF1 TAF7 TPST1 GTF2B TAF9 POLR3H BRF2 SMARCA5

Further genes annotated to more specific terms (124):
GTF2E1, GTF2A1, GTF2F1, PPP2CA, TAF1C, A0A287ARI6, INTS3, GTF2A2, INTS5, APOBEC2, GTF2H2C, MAZ, POLR3C, ESR1, APOBEC1, POLR3A, GTF3C1, INTS7, POLR1C, TAF6L, VPS72, ARID5B, GTF2H5, TAF13, A0A8W4FA63,
GTF2E2, POLR1D, A0A8W4FLZ6, INTS6, FAM47E, SPHK2, F1STP6, RBX1, NFKBIZ, ERCC3, A0A287B4W4, INTS2, TAF8, KMT2A, INTS11, ATF2, POLR3F, POLR1G, SNAPC5, EGR1, MED8, GTF2H3, SPI1, TAF6, TFB2M,
HEMK2, ATAD2, LIPE, CDK7, SMARCD1, ZNHIT1, KDM5A, POLR3D, CAVIN1, GTF3C2, KAT7, A0A8D0P6A0, GTF2H4, RRN3, POLR3E, PHF2, DR1, INTS9, GTF2A1L, ASH2L, APEX1, POLR2B, TRMT112, MYOCD, TAF7L,
INTS4, MEN1, ATAD2B, POLR2K, POLR1E, SMARCB1, TET1, GTF2H1, GTF3C6, BRD7, POLR2F, AICDA, GTF3C4, CTCFL, INTS12, TAF3, TFAM, RBBP5, GLYR1, STBD1, INTS8, CCNH, TAF2, INTS13, INTS1,
POLR2I, A0A286ZZK3, BDP1, GTF3C5, SMARCA4, GTF2F2, A0A286ZYL9, TAF11, RBM14, EP300, LOC100624836, GTF3C3, POLR3B, INTS14, TFB1M, POLR2M, PPP2R1A, INTS10, PADI2, INTS15, DPY30, PRMT3, ARMC5, TAF1B

GO term: DNA-templated transcription initiation
The initial step of transcription, consisting of the assembly of the RNA polymerase preinitiation complex (PIC) at a gene promoter, as well as the formation of the first few bonds of the RNA transcript. Transcription initiation includes abortive initiation events, which occur when the first few nucleotides are repeatedly synthesized and then released, and ends when promoter clearance takes place.
Identifier: GO:0006352
Synonyms: DNA-dependent RNA polymerase complex assembly at promoter; DNA-dependent transcription, initiation; DNA-templated transcription, initiation; initiation of DNA-dependent transcription; initiation of transcription, DNA-dependent
Parent terms: is a RNA biosynthetic process; part of DNA-templated transcription
Child terms with annotated genes: DNA-templated transcriptional start site selection (1); transcription initiation at RNA polymerase I promoter (11); transcription initiation at RNA polymerase II promoter (104); transcription initiation at RNA polymerase III promoter (21); transcription initiation at mitochondrial promoter (3); transcription preinitiation complex assembly (36)
